Organism: Homo sapiens
Source: Orphanet rare diseases and associated genes

Associated genes (1):
- NKX3-2 (NK3 homeobox 2): disease-causing germline mutation(s), PMID:20004766

Disease: Spondylo-megaepiphyseal-metaphyseal dysplasia
A rare, genetic primary bone displasia characterized by disproportionate short stature with short, stiff neck and trunk and relatively long limbs, fingers and toes (which may present flexion contractures), severe vertebral body ossification delay (with frequent pycnodysostosis), markedly enlarged round epiphyses of the long bones, absent ossification of pubic bones and multiple pseudoepiphyses of the short tubular bones in hands and feet. Neurological manifestations resulting from cervical spine instability may be observed.
Identifier: ORPHA:228387
Parent terms: is a Spondyloepiphyseal dysplasia and spondyloepimetaphyseal dysplasia
